GO term: all-trans retinoic acid 4-hydrolase activity
Species: Homo sapiens
Database: Gene Ontology annotations
Description: Catalysis of the reaction: all-trans-retinoate + O2 + reduced [NADPH--hemoprotein reductase] = all-trans-(4S)-hydroxyretinoate + H+ + H2O + oxidized [NADPH--hemoprotein reductase].
Identifier: GO:0062182
Parent terms: is a retinoic acid 4-hydroxylase activity
Aspect: molecular function
Evidence codes: IEA electronic annotation

Genes annotated directly (1):
- CYP26A1 (cytochrome P450 family 26 subfamily A member 1): enables, IEA
